Gene set: PMC6113934-mmc2.xlsx-BubbleMAP GeneSets-FI pDC UP
Species: Homo sapiens
Database: Enrichr library Rummagene signatures
Study: PMC6113934
Set type: gene sets mined from supplementary tables of open-access papers
Resource: https://rummagene.com/

Labelled up (122):
TCL1B, NOTCH4, GPM6B, SLC2A1, LRRC26, ST6GALNAC4, NLRP2, RASD1, SLC47A2, GGA2, MAGED1, KCNK10, DACH1, LHFPL2, SPIB, SEL1L3, CLIC3, PALD1, POLB, ACSBG1, NLRP7, PTGDS, PTPRCAP, KRT5, SRPX,
SNRPN, PMEPA1, PDXP, TCL1A, TLR9, SCAMP5, DPPA4, COBLL1, GAPT, SLA2, MME, ETS1, TEX2, SCT, SLC47A1, ATOSA, RGS7, ALDH5A1, CD320, CYB561A3, VEGFB, CYP46A1, LIME1, SHD, NIBAN3,
GZMH, ATP13A2, HHAT, FMNL3, ASIP, TLR7, MYB, CRYM, MOXD1, CUX2, PAPLN, DERL3, TATDN3, PCED1B, TSPAN13, CARD11, TRO, BCL11A, CADM4, ABHD15, VIPR2, KIF26B, MAP1A, SNURF, CA8,
PHEX, MSRB3, ADGRG5, KCNA5, DRD4, KCTD5, LRRC36, CXCR3, STAMBPL1, FCHSD2, UGCG, CREB3L2, SMPD3, CLEC4C, KLHL13, TPM2, ALOX5AP, SIDT1, STMN1, SLC7A5, PHACTR1, IRF7, CCDC183, EPHB1, ZDHHC14,
WNT10A, IFNLR1, GPX7, ZDHHC17, MMP11, OFD1, COBL, CCDC50, DCPS, PROC, SLC35F3, PTCRA, TNFRSF21, GZMB, TXNDC5, PACSIN1, JCHAIN, TCF4, AHI1, P3H2, SERPINF1, RIMS3
